Organism: Homo sapiens
Source: DisGeNET, all sources
Class: Mental or Behavioral Dysfunction

Score 0.3 or more (3):
- IFNG (interferon gamma)
- CKB (creatine kinase B)
- TPI1 (triosephosphate isomerase 1)

Score below 0.1, mostly text-mined (6):
- BDNF (brain derived neurotrophic factor)
- AVP (arginine vasopressin)
- DRD2 (dopamine receptor D2)
- FGA (fibrinogen alpha chain)
- S100B (S100 calcium binding protein B)
- PDE10A (phosphodiesterase 10A)

Disease: Acute schizophrenia
UMLS: C0857501
